Organism: Homo sapiens
Source: miEAA, GO Annotations indirect mature

microRNAs (32):
- hsa-miR-320c
- hsa-miR-548l
- hsa-miR-3672
- hsa-miR-4731-5p
- hsa-miR-15a-5p
- hsa-miR-320a-3p
- hsa-miR-320e
- hsa-miR-539-5p
- hsa-miR-637
- hsa-let-7b-5p
- hsa-miR-5197-5p
- hsa-miR-3973
- hsa-miR-6864-3p
- hsa-miR-548s
- hsa-miR-4524b-3p
- hsa-miR-320d
- hsa-miR-15b-5p
- hsa-miR-7110-5p
- hsa-miR-335-5p
- hsa-miR-6752-5p
- hsa-miR-4524a-3p
- hsa-miR-6835-5p
- hsa-miR-218-5p
- hsa-miR-6881-5p
- hsa-miR-195-5p
- hsa-miR-6842-5p
- hsa-miR-3926
- hsa-miR-320b
- hsa-miR-6751-5p
- hsa-miR-6803-5p
- hsa-miR-16-5p
- hsa-miR-4429

microRNA set: thiamine metabolic process (GO:0006772)
